Organism: Macaca mulatta
Source: Gene Ontology annotations
Aspect: cellular component
Evidence codes: IBA biological aspect of ancestor; IEA electronic annotation

Genes annotated directly (1):
- TAF5L (TATA-box binding protein associated factor 5 like): part of, IBA; IEA

Genes annotated directly: part of, IEA (13):
- TAF5 (TATA-box binding protein associated factor 5)
- AK6 (adenylate kinase 6)
- TAF2 (TATA-box binding protein associated factor 2)
- KAT2A (lysine acetyltransferase 2A)
- TAF4 (TATA-box binding protein associated factor 4)
- TAF12 (TATA-box binding protein associated factor 12)
- TADA3 (transcriptional adaptor 3)
- TAF7 (TATA-box binding protein associated factor 7)
- TAF9 (TATA-box binding protein associated factor 9)
- SUPT3H (SPT3 homolog, SAGA and STAGA complex component)
- TAF10 (TATA-box binding protein associated factor 10)
- TAF6 (TATA-box binding protein associated factor 6)
- TAF9B (TATA-box binding protein associated factor 9b)

GO term: transcription factor TFTC complex
A protein complex that does not contain either a TATA-binding protein (TBP) or a TBP-like factor, but is composed of several TAFIIs and other proteins, including a histone acetyltransferase. This complex is able to nucleate transcription initiation by RNA polymerase II, can mediate transcriptional activation, and has histone acetyltransferase activity.
Identifier: GO:0033276
Parent terms: is a SAGA-type complex; is a RNA polymerase II transcription regulator complex; part of RNA polymerase II, holoenzyme
